Disease: hereditary breast ovarian cancer syndrome
Species: Xenopus tropicalis
Database: Alliance of Genome Resources disease annotations
Description: A syndrome characterized by the higher than normal tendency associated with BRCA1 and BRCA2 to develop breast and ovarian cancers in genetically related families.
Identifier: DOID:5683
Synonyms: BRCA1- and BRCA2-associated hereditary breast and ovarian cancer; breast and/or ovarian cancer; breast and ovarian cancer syndrome; BROVCA1; BROVCA2; BROVCA3
Parent terms: is a autosomal dominant disease; is a breast cancer; is a ovarian cancer; is a Hereditary Neoplastic Syndromes
Evidence codes: IEA electronic annotation

Associated genes (5):
- brca1 (breast cancer 1): implicated via orthology, IEA based on BRCA1 (Hsa)
- brca2 (BRCA2, DNA repair associated): implicated via orthology, IEA based on BRCA2 (Hsa)
- palb2 (partner and localizer of BRCA2): implicated via orthology, IEA based on PALB2 (Hsa)
- rad51c (RAD51 paralog C): implicated via orthology, IEA based on RAD51C (Hsa)
- rad51d (RAD51 paralog D): implicated via orthology, IEA based on RAD51D (Hsa)
